Disease: spermatogenic failure 17
Species: Homo sapiens
Database: GenCC gene-disease validity submissions
Identifier: MONDO:0014970

Genes (1):
- PLCZ1 (phospholipase C zeta 1): strong (autosomal recessive, Labcorp Genetics (formerly Invitae)) PMID:250876 PMID:251348; definitive (autosomal recessive, ClinGen) PMID:12117804 PMID:12416999
